# MITF (melanocyte inducing transcription factor)

Organism: Homo sapiens
Source: ChEA3 tissue library, skin
Content: genes co-expressed with the factor in samples of this tissue

Co-expressed genes (300):
SLC24A5, IGSF11, MYO5A, QPCT, PLXNC1, MLANA, IRF4, ASAH1, RRAGD, ZNF106, LZTS1, TYR, TRPM1, ALX1, FMN1, BCHE, PAG1, PAX3, LYST, CBX3P7, STK32A, EDNRB, PTPRJ, ZNF704, PRKD3,
FARP2, ST3GAL6, SLC45A2, GPM6B, PLP1, ROPN1B, TDRD7, KAT2B, WDFY1, GPNMB, ZFYVE16, ST8SIA6, STX7, ETV5, RAB27A, TPCN2, DCT, ITPKB, MBP, FBXO7, GAS7, SETDB2, DMXL1, DSTYK, CAPN3,
SORT1, CYP27A1, HPS4, HPS5, GPR143, TDRD3, CDH19, BACE2, ATP6V1B2, SNCA, TTYH2, OSTM1, RXRG, PTPRM, RPA2P1, PLEKHA5, OCA2, P2RX7, LONP2, RASSF3, NLGN1, INPP4B, ACCSL, ST3GAL5, CHL1,
RP11-712L6.8, H2AC20, PIR, HSPA12A, AHCYL2, SGK3, SGCD, ZC3H12C, TBC1D16, SLC1A4, MCOLN3, DISC1, ARHGAP42, KCNJ13, CABLES1, CCDC50, ACP5, MLPH, SLC18B1, CDK2, SDCBP, NRG3, PMEL, SNX25, TRIM63,
MXI1, RP11-521A24.1, GAPDHS, CTNNB1, RENBP, SEPTIN4, NSG1, LGALS3, CYSLTR2, CRYL1, PCDH7, ST6GALNAC3, TYRP1, GMPR, SHC4, S100B, OSBPL9, PDE4D, PDLIM1P4, TRIM2, LHFPL3, ZFYVE26, KIT, TRAK2, SLC16A6,
TRIB2, GPR37, ANK2, AP1S2, GPAT4, RP11-361A21.3, FAM53B, CMTM5, CYP2U1, ABCB5, PRUNE2, TNFRSF14, CPQ, RNF144A, DNAJC13, LRRK2, SGK1, KCNAB2, CREBL2, C10orf90, A2M, CLCN7, SLC23A2, TRPV2, AKAP19,
MC1R, BCL2A1, FAM149A, ROPN1, GCNT2P1, ZEB2, RP11-145O15.2, UBL3, TRIM9, SLC2A13, CCN3, CTD-2146O16.1, DUSP4, SLC6A15, RPSAP50, ANKS1A, SLITRK2, MYEF2, KCTD10P1, HNMT, GAS2L3, SOX10, GNG7, DIP2C, PTAR1,
ST3GAL4, HMCN1, MFAP3L, TBC1D7, APH1B, GJB1, BCL2, SLC39A6, MFSD12, PLEKHH1, ATRNL1, CRTAC1, GCNT2, DIPK1C, MCF2L, RP11-386B1.1, GALNTL6, GYG2, PAQR8, METTL9, MTURN, LGI4, CHCHD6, CELF2, ATP10A,
SOCS6, ZBTB10, HMG20B, COX6CP17, TACC1, BAMBI, TAMALIN, CLASP2, C19orf12, COL24A1, PHLPP1, CTXND1, NRCAM, ASPA, CTSF, ATM, GNB4, ADGRB3, TMEM229B, IGSF3, F5, SORBS1, GPR137B, H2AC6, ANKRD28,
SEMA4C, APOLD1, STAT5A, ATP8A1, BIRC7, WDR81, TUBB4A, IL17D, FGFBP2, OSBPL1A, GNG2, CDS2, MDGA2, PEBP1, ABR, ARRB1, AKT3, FGD4, HHATL, ERBB3, RGS12, BCAN, RP1-62D2.4, MEF2C, RPL39P29,
APOE, EEIG2, VPS41, MPPED2, MYO10, KIF13B, ABCA5, CCDC154, PRKCE, TEKTIP1, ARHGEF11, PLA1A, CRACD, HACL2, GYPC, SEMA6D, ABCC2, MAD1L1, SNX30, RAB38, ABCB4, QPRT, TFAMP2, CNTN1, CASD1,
FCRLA, GREB1, LSAMP, AC013264.1, HPGD, PEPD, DNASE2B, SLC5A10, CFH, SCARB2, IL16, HSF4, LMTK1, PMP2, ENDOD1, LGALS3BP, PPM1H, EPS15, ADAM23, SLC6A17, AC002542.2, WDR91, IFI44L, GLRX5, ZNF749
